# Abnormal ilium morphology

Organism: Homo sapiens
Source: Human Phenotype Ontology gene annotations

An abnormality of the ilium, the largest and uppermost bone of the pelvis.

Genes with this phenotype in their diseases (5):
- TRPV4 (transient receptor potential cation channel subfamily V member 4): Spondylometaphyseal dysplasia, Kozlowski type (ORPHA:93314, frequent)
- PIGN (phosphatidylinositol glycan anchor biosynthesis class N): multiple congenital anomalies-hypotonia-seizures syndrome 1 (OMIM:614080)
- CCN6 (cellular communication network factor 6): Progressive pseudorheumatoid dysplasia (ORPHA:1159, occasional)
- COL2A1 (collagen type II alpha 1 chain): Spondylometaphyseal dysplasia, Schmidt type (ORPHA:93316, frequent)
- EXTL3 (exostosin like glycosyltransferase 3): Skeletal dysplasia-T-cell immunodeficiency-developmental delay syndrome (ORPHA:508533, frequent)

Further genes annotated to more specific terms (102):
RMP64, GLB1, EP300, RMRP, DYM, PAM16, SMAD4, AIFM1, FN1, IDUA, IFT81, CCBE1, MIR140, TRIP11, PLCB3, FGFR3, LMX1B, B3GALT6, CREBBP, RNU4ATAC, EVC, DDR2, ATP7A, CTNNB1, RPS6KA3,
COL11A2, EVC2, ERCC8, WDR19, MAN2B1, MATN3, NANS, RUNX2, PEX5, MMP13, COG1, BNIP1, GNPTG, POP1, SEC24D, AMER1, ACP5, CTSK, HLA-B, FUZ, MEG3, DMP1, SOX9, POLR3A, GNAS,
WNT7A, DLK1, EZH2, CCN2, TNFRSF1A, IDH1, LIFR, FLNA, SLC35D1, RAB23, RPS19, LONP1, TWIST2, PTH1R, EIF2AK3, GALNS, COL9A1, GPX4, LAMA5, SLC26A2, VPS33A, HDAC6, CEP120, NKX3-2, TMEM67,
EED, RIPK4, SEC23A, RTL1, AEBP1, PLEKHM1, GUSB, GNPNAT1, IHH, ZBTB20, PHEX, HSPG2, PCYT1A, VANGL1, ERCC6, PCNT, TRAPPC2, GNPTAB, GPC3, TBX15, BGN, ARSB, FLNB, INPPL1, ENPP1,
COL11A1, KAT6B

Identifier: HP:0002867
Synonyms: Abnormality of the ilium; Iliac abnormalities
Parent terms: is a Abnormal hip bone morphology
Child terms with annotated genes: Hypoplastic ilia (55); Squared iliac bones (14); Irregular iliac crest (6); Abnormal iliac wing morphology (69); Snail-like ilia (1); Abnormal sacroiliac joint morphology (8); Crescent-shaped iliac bone (3); Sclerotic ilium (1)
